PMC4314801-12863 2014 160 MOESM3 ESM.xlsx-Sheet1-Genes In XP-CLR Region DCLK3
Homo sapiens, Enrichr library Rummagene kinases

Study: PMC4314801
Set type: gene sets mined from supplementary tables of open-access papers
Resource: https://rummagene.com/

Genes (130):
ABCB11, ABTB3, ACSL6, ADAM18, AMBRA1, ARHGAP10, ARHGAP25, ARHGAP6, ARMC2, ATF2, ATP6V1H, C8A, CACNA1I, CALCOCO1, CAMK4, CARD10, CBX1, CCDC141, CCDC82, CD24, CDC40, CDCA7, CEP57L1, CHCHD3, CHRNA1,
CIB4, CIRSR, CNNM1, CSRNP3, CTNND2, CYTH4, DCAF17, DDO, DNAH8, DNAJC27, DNMT3A, DPP4, DPYD, DTNB, DYNC1I2, ECRG4, EPHX2, EXT1, FAM228A, FAM76B, FLVCR2, GAD1, GAS6, GLDC, GOT1,
GPR155, HAT1, HRH2, IGSF3, IL33, ITSN2, JAK2, JCAD, KCNJ4, KLHL29, KRT23, LRGUK, LRP4, LRRC74A, MAN2A1, MAP3K8, MFNG, MGAT5B, MYO16, NCOA1, NFIB, NKIRAS1, NOSTRIN, NPTXR, NR3C2,
OLA1, OSBPL6, PDZD2, PLA2G6, PPP1R3G, PRMT9, PSAP, PTK2B, PUM2, RAC2, RAD51AP2, RAPGEF4, RDH14, RFLNA, RIOK1, RPF2, RPTOR, RREB1, RRP15, SDC1, SEC63, SEPTIN9, SFT2D2, SFXN1, SH3BGRL2,
SHOC2, SLC22A4, SLC25A24, SLC25A46, SLC4A10, SMARCE1, SMC6, SNAP91, SNX3, SRFBP1, STARD4, TANC2, TBC1D32, TEX29, TFAP2C, TGFB2, THRB, TLK1, TNS4, TPD52L3, TRAF3IP2, TYRP1, UBE3D, UPK3A, VSNL1,
WIPF1, WNT7B, XIRP2, ZAP70, ZNF385B
